# SCF complex assembly

Organism: Schizosaccharomyces pombe
Source: Gene Ontology annotations
Aspect: biological process
Evidence codes: IBA biological aspect of ancestor; IEA electronic annotation

The aggregation, arrangement and bonding together of a set of components to form the SKP1-Cullin/Cdc53-F-box protein ubiquitin ligase (SCF) complex.

Genes annotated directly (1):
- knd1 (cullin-associated NEDD8-dissociated protein 1): involved in, IEA; IBA

Identifier: GO:0010265
Parent terms: is a protein-containing complex assembly
